NCI-H2595
Homo sapiens, Harmonizome dataset Klijn et al., Nat. Biotechnol., 2015 Cell Line Gene CNV Profiles

cell line derived from lung (Klijn et al., Nat. Biotechnol., 2015)

Set type: cell line
Association: gene-cell line associations by copy number variation of gene across cell lines
Measurement: copy number variation by microarray

High copy number (1641):
CADM2, LINC00971, MIR5688, CADM2-AS2, LOC100506944, HTR1F, ZNF654, C3orf38, CGGBP1, POU1F1, CHMP2B, MIR4795, VGLL3, ZGRF1, MIR302D, MIR302A, MIR302B, MIR302C, MIR367, LARP7, NEUROG2, BCKDHB, ATP1B2, SFN, GPN2,
CD68, MPDU1, ZDHHC18, PIGV, FXR2, SOX15, SAT2, SHBG, SLC9A1, CHRNB1, POLR2A, ZBTB4, GPATCH3, ARID1A, SNORA67, SENP3, SNORD10, SNORA48, EIF4A1, SENP3-EIF4A1, TNFSF13, TNFSF12-TNFSF13, TNFSF12, PITPNA, SCARNA1,
SLC35G6, PPP1R8, MIR589, NR0B2, HSPG2, RPA2, PITPNA-AS1, THEMIS2, MYO1C, TRNP1, OSTCP2, KDF1, TENT5B, NUDC, FCN3, MRM3, NGLY1, CNKSR1, CATSPER4, ZNF593, SMPDL3B, XKR8, PTPRU, STX12, WDTC1,
INPP5K, OXSM, FAM76A, IFI6, ACTB, TOP2B, TSG1, CD164L2, VENTXP7, FAM110D, MECR, MAP3K6, MIR4442, SRSF4, TMEM200B, CTC1, DNAJC8, AURKB, MIR1976, SYTL1, GPR3, ZNF385D, ATP5IF1, CROCC, WASF2,
RHD, LDLRAD2, FGR, RPS6KA1, THRB-AS1, GAS7, PFAS, UBXN11, CELA3B, CEP85, UBE2E2, SH3BGRL3, PTAFR, PHACTR4, NTN1, MYH10, RCC1, SNORA73B, LINC00324, EPHA8, ZBTB40, TMEM256, RCVRN, SATB1, MACO1,
RHCE, TMEM256-PLSCR3, TIMM22, BORCS6, MIR4521, HMGN2, SELENON, RARB, CCDC42, PLSCR3, KCNH8, MIR4792, SNORA73A, TMEM107, DHDDS, PDIK1L, AHDC1, SNHG3, SESN2, TMEM238L, TMEM222, EPHA7, MFSD6L, TNK1, CD52,
SYF2, RSRP1, TRNAU1AP, RAB42, SNORD99, SNORA61, SNHG12, SNORA16A, SNORA44, WSCD1, RANGRF, SLC25A35, TMEM50A, PRPF8, EPB41, MAN1C1, SLC30A2, TRIM63, RPL15, NKIRAS1, LDLRAP1, NR1D2, EXTL1, LIN28A, LOC646471,
MTFR1L, PIK3R6, SNORD118, RNU6-48P, LOC644961, UBE2E2-DT, LINC00691, PER1, PRDM16, VAMP2, PIK3R5, GUCY2D, C1QA, THRB, SPDYE4, SLC43A2, RILP, UBE2E1, AUNIP, TEX46, CRYBG2, LINC00339, MIR3115, LUZP1, LOC100130876,
CDC42, PIRT, KDM1A, MIR4419A, HTR1D, ARHGEF10L, CELA3A, WNT4, SCARF1, GLP2R, PAFAH2, STX8, PAQR7, MIR324, AIPL1, DLG4, HES7, PHF23, DVL2, ACADVL, ELP5, CTDNEP1, GABARAP, CLDN7, PADI6,
MIR4791, MED18, EPHB2, SLC2A4, RCC2, OPRD1, ZNF683, NXN, ARRB2, STMN1, DCDC2B, EIF3I, IQCC, TMEM234, LIAT1, LRRC47, MIR4251, NDEL1, TXLNA, CCDC28B, MMS22L, CRK, GPS2, ACTL8, EYA3,
MIR2113, ALOX15B, GRIK2, C1QC, C1QB, LOC728392, SPCS2P4, ASGR1, MIR4684, PADI4, MIR4314, NEURL4, TAF12, RTN4RL1, MFAP2, ALOX12B, LINC01141, MYBBP1A, MYH13, EIF5A, YBX2, MTMR9LP, PITHD1, ECE1, SMIM1,
UBR4, YTHDF2, FAM167B, ARHGEF15, ATP13A2, GALE, LYPLA2, CNR2, CAPZB, RNF222, TBC1D5, RPL11, RPL26, ELOA-AS1, KRABD2, ELOA, PELP1, VWA5B1, DPH1, SPNS2, MIR3183, ASCC3, ALOXE3, CFAP52, SGO1,
SGO1-AS1, UBXN10, ESPNP, HMGCL, KAT2B, MIR4253, USP48, MIR3917, PLA2G2C, SLC66A1, GMEB1, RNU11, LOC644083, USP43, PADI2, PITPNM3, LOC100506801, ODF4, CCDC27, KLHL32, LOC100128288, EFHB, LOC339166, MST1P2, RNU1-3,
FAM231A, PAX7, SLC52A1, FAM229A, LOC339862, LCK, PLD2, HDAC1, MARCKSL1, PIMREG, CROCCP2, SHISA6, PP2D1, ANKFY1, KPNA6, HNRNPR, CDC40, FUCA1, FAM231B, C1orf94, SERPINF2, SDHB, WASF1, OVCA2, DNAH9,
AKR7A2, RPA1, NBPF1, MIR3135A, TSSK3, LOC440570, ELAC2, HP1BP3, AFG1L, ACAP1, PRDM16-DT, RNGTT, IGSF21, MIR4418, SRR, HCRTR1, PEF1, RPH3AL, SNORD103A, ID3, OR3A4P, MIR1290, SEC63, TRPV3, ACTRT2,
E2F2, GFOD3P, MST1L, FAM231C, RNU1-4, NLRP1, MIR4643, LOC284009, SGSM2, WDR81, METTL24, MNT, TLCD2, NECAP2, MDS2, IFFO2, MYOM3, SRSF10, TMCO4, RAB5A, DHRS7C, OR1G1, KIF1C, SERPINF1, TBC1D32,
PUM1, LOC100506388, MIR22HG, MIR22, SNX3, CROCCP3, TRPV1, MIR378F, SMTNL2, FOXO3, UFL1, KLHDC7A, METTL16, PNRC2, FHL5, MIR212, MIR132, HIC1, JPT2, EIF4G3, MIR1256, CYB5D2, MIR3177, EMC1, PSMB6,
PLA2G2F, ZNF436, KIF17, RAP1GAP, CLEC10A, OR3A1, ALDH4A1, RNU1-1, MIR3675, ANKRD6, LOC400743, KCTD11, TMEM95, KIAA0753, TINAGL1, TTC34, SNORD103C, ABR, LOC100506730, SNORD91B, SNORD91A, TSR1, OR3A3, OR1E1, PRO0611,
ALPL, ZNF436-AS1, ATP2A3, PADI3, OTUD3, MINK1, MIR4695, LOC100288728, LYRM2, SH2D5, SHPK, GGT6, OR3A2, TXNDC17, FBXO39, TMEM39B, MIR5585, LOC441167, NCMAP, GBE1, ASGR2, POU3F2, AMD1, P2RX1, SPATA21,
NIPAL3, TAS1R2, FBXL4, OR1A2, PDPK1, CRAMP1, YWHAE, ARHGEF16, MED31, MDN1, PADI1, SMG6, SZRD1, ASAP3, LOC284632, SERINC2, PLA2G2D, DDO, MAP3K7, POPDC1, POPDC3, POPDC1-AS1, NBPF3, DERL2, MIS12,
TMEM43, RNF186, UBE2G1, SRRM1, NR2E1, MICOS10, MICOS10-NBL1, SNORD103B, PTP4A2, IL22RA1, KHDRBS1, ALOX15P1, MIR4520-1, MIR4520-2, RCAN3AS, FNDC5, YARS1, NHSL3, BACC1, BCL6B, MIR497, MIR195, RNASEK-C17orf49, MIR497HG, C17orf100,
FBXO42, LOC100506985, PLA2G2E, ZZEF1, BSDC1, SCML4, ENO3, INCA1, CAMTA2, PFN1, SPAG7, MIR3972, PPARG, CPLANE2, MED11, OR1A1, XAF1, GPR6, SMYD4, RNASEK, RCAN3, LIN28B-AS1, SLC22A16, MIR4254, OR1D4,
LINC02027, RAP1GAP2, STPG1, LIN28B, TCEA3, CYB5R4, SLC13A5, CLIC4, RIPPLY2, MAP2K4, CASP8AP2, XPC, OR1E2, CAMK2N1, SIM1, MIR1253, MAPK8IP3, CDK19, SESN1, CEP57L1, CEP162, FUT9, CXCL16, CHCHD4, MUL1,
TEKT1, IFNLR1, NUP210, GRHL3, NAGA, PHETA2, SMDT1, NDUFA6, ZMYND15, DHX33, CEMP1, MIR3178, MATN1, MATN1-AS1, CAPN7, CLUH, ARMC2, TRNT1, ZNF18, CRBN, ALOX15, TP73, SCIMP, LOC100130950, LINC00670,
FGD5P1, ZNF594, RNU1-2, C22orf46P, LOC100506908, ATP6V0C, C1QBP, HACE1, SPATA22, HS3ST3B1, GJA10, CCNF, NDUFA6-DT, RPF2, ADGRB2, SLC25A11, SPNS3, NDUFAF4, MRTO4, SLC16A11, S100PBP, RNF167, AKR7A3, AKR7L, PLA2G5,
HPCA, TMEM54, FGD5-AS1, GTF3C6, LOC652276, SLC60A2, MEGF6, COL16A1, LOC100506276, LOC100287632, AMDHD2, USP6, MGC12916, NTN3, TEDC2, TBC1D24, RRAGD, SH3BP5-AS1, ZFP3, MIR744, GRM7, C17orf107, CHRNE, GPR63, ZNF232,
GP1BA, LMF1, CTNS, FAM184A, AZIN2, PREP, TRARG1, ASPA, SOBP, AK2, BACH2, SLC6A11, CDA, NBL1, HTR6, SEPTIN3, GSTM2P1, SLC16A10, OSTM1-AS1, MCM9, LINC00606, SDC3, ASF1A, COL6A4P1, P2RX5,
AK9, LOC100506713, CCDC162P, GLTPD2, ANKRD28, MEI1, SYNC, FAM43B, VMO1, MIR3134, RER1, MRAP2, COX10, NKAIN2, TPRXL, RNF19B, IFT140, FIG4, LOC100506562, COQ3, ORC3, SNU13, PEX10, TPSG1, LDC1P,
NR2C2, PAFAH1B1, LINC01226, WRAP73, TPRG1L, PINK1, RARS2, NKAIN1, FGD5, MIR1269B, ALOX12, MIR4464, AKIRIN2, WBP2NL, TRAF3IP2-AS1, SLC16A13, MRPS25, RBSN, FABP3, PLA2G2A, LSM3, GABRR2, ALOX12P2, CDRT15P1, PDSS2,
RABEP1, P2RX5-TAX1BP3, ZCCHC17, MIR548B, PRKN, SPOCD1, COX10-DT, CACNA1H, SREBF2, FAXC, LINC00222, REV3L, SNRNP40, SPEN-AS1, UBE2J1, SMIM45, SHISA8, CENPM, TNFRSF13C, MIR378I, TPSB2, RBBP4, MIR33A, PPIL6, MCHR2-AS1,
ZBTB24, CD164, EMC6, TAX1BP3, CCDC134, MIR551A, BHLHA9, OSTM1, COLQ, NUP88, MIR4270, RPAIN, XRCC6, EAF1, METTL6, SETD5, TSPAN4, TM4SF5, SPEN, USP45, POLR2L, CYP2D6, TMEM204, LAPTM5, MARCKS,
MROCKI, CCNC, TSTD3P, TOLLIP, TOLLIP-DT, FYN, TMEM240, RUNX3, CHID1, LOC100131262, CYP2D7, CFAP206, ME1, SOX8, SPACA1, PTPRK, MMEL1, CDRT15, PRXL2B, SMPD2, RWDD2A, TPSAB1, TPSD1, MUC5B, HDAC11,
PNISR, CASP9, CEP85L, ATG5, THUMPD3-AS1, ARHGAP44, MUC6, SH3BP5, ARHGEF19, MIR4420, MIR548AI, HS3ST5, CNTN6, TRIM62, DDOST, MICAL1, SSU72, DDI2, HRH1, ATAD3B, MSLN, PRR25, ATAD3A, RPL32, SLC35A1,
SYNCRIP, MSLNL, MIR662, GNG13, RPUSD1, CHTF18, SETMAR, CAMKK1, DOP1A, MCHR2, AP2A2, GABRR1, UBE3D, VGLL2, ABCA17P, MYOCD, LRRN1, LOC643962, RWDD1, CNTN4, WNT7A, BRD7P3, TRDN, PGM3, JMJD8,
WDR24, PLEKHM2, STUB1, RHOT2, RHBDL1, FBXL16, SLC25A34, TMEM82, THUMPD3, CSMD2, UNKL, MIR4425, FAM194C, DESI1, GJB7, PRDM13, CD151, ZBTB8B, IQSEC1, LOC100128644, ROS1, LOC100506504, DCBLD1, GNPTG, TSR3,
ZBTB17, DOC2B, LOC100506371, DACT2, HDAC2, SRSF12, PNRC1, CRYBG1, FRK, SNX14, GOPC, LINC02880, PLCL2, NUS1, MIR563, SNORD50A, SNORD50B, SNHG5, UQCRHL, EME2, MRPS34, NME3, SPSB3, PLN, CAND2,
RSPH4A, DGKB, LOC115110, TNFRSF14, SNORA7A, FAAP20, ZNF75A, ABCA3, C1QTNF8, HES5, FBLIM1, COL10A1, CHL1, LINC01590, DNAJC16, NUBP2, WDR90, ETV1, QRSL1, ATAD3C, TEKT2, FAM162B, KPNA5, ZUP1, TIGD7,
HASPIN, SEC13, GHRLOS, GHRL, CNR1, MIR3714, HSPB7, SRARP, NT5DC1, SSTR5, MTRES1, BAIAP3, PANK4, GRIP2, SMIM8, SLC6A6, HACL1, CCDC174, MORN1, SLC6A1, TPI1P3, PRKCZ, TATDN2, UBE2I, WDR27,
TSPYL4, RTN4IP1, LINC00852, ZNF292, CCDC78, GS52, METRN, HAGHL, ANTKMT, LOC100130285, LOC100287175, MCRIP2, CIAO3, LOC100129534, AGMAT, C6orf120, PHF10, LOC729088, LINC00921, CALHM4, TELO2, PM20D2, METTL26, MOB2, ATG7,
TRAPPC3L, SSTR5-AS1, ZNF263, RNPS1, CFAP74, IL5RA, EPHA2, SLC6A1-AS1, SUMF1, MIR3144, DYNLT2, IGFALS, ZBTB8A, RAF1, LOC100506974, ADPRS, FNDC10, CRACR2B, MIR4717, MIR3677, MIR940, TSPYL1, LOC285762, TSLIG1, LOC100422737,
BEND3, MUC2, FLJ42627, TMEM52, LOC100133039, GRIK3, TMEM40, MAN1A1, CALML6, RPLP2, SNORA52, PNPLA2, SLC35F1, MIR378B, ITGAE, PIDD1, TRAF3IP2, CLCNKA, C6orf163, ERMARD, GABRD, UQCC4, CSDC2, PRSS35, SNAP91,
FBLN2, RFPL4B, PMM1, LOC100506518, LOC171391, CD81, MIB2, CALHM5, CEND1, SLC25A22, HTR1E, OXNAD1, SYN2, TSSC4, ITPR1, WFIKKN1, PRDM1, GPRC6A, CALHM6, BTD, DSE, BRSK2, GJA1, HS3ST3A1, IRAK2,
CAHM, MIR548H3, FAM220A, TSEN2, TIMP4, EGOT, STXBP5, CCDC154, MIR587, FANCD2OS, FANCD2, BRK1, RFTN1, RPS6KA2, PHC2, MIR3605, MKRN2, MKRN2OS, PRSS27, NCDN, CGA, COL8A2, VHL, ATP2B2, RAB40C,
AFDN, PDE10A, SMOC2, CDK11A, LHFPL4, LINC00242, KIAA0319L, TBX18, LINC00574, ECI1, CLCN7, BST2, MVB12A, DPH3, VGLL4, SNORA33, SNORD101, SNORD100, RPS12, SLC18B1, NT5E, TFAP2E, MIR1913, PTX4, MIR3180-5,
MIR4516, MMP23B, DUSP18, RFX6, QKI, MMP23A, TRPM5, HEBP2, CREBBP, GATD1, MIR3145, CENPW, CASKIN1, TTK, ZNF362, TMEM232, LOC729603, PKD1, SKI, MEFV, SH3BGRL2, HAGH, TRAF7, SNORD60, SNHG19,
RAB26, SRRM2-AS1, SLC35E2A, CEP43, MIR3939, FAHD1, OR1F1, LOC154449, LAMA2, PHIP, NADK, NHSL1, TAMM41, SLC22A1, BHLHE40-AS1, KCTD5, OR2C1, PPP1R14C, CTSD, ULBP3, RNASET2, GNB1, RAD18, CDK11B, LOC100505727,
MIR4644, UTRN, DECR2, IRAK1BP1, AXIN1, LRRC3, SCIN, MIR1225, ZMYM4, OR1F2P, ZNF200, MIR548F3, DNASE1L2, TSC2, PIGQ, DLL1, MLST8, CSMD2-AS1, HTR1B, ARFGEF3, FPGT-TNNI3K, RAB9BP1, LCA5, HMGN3, TALDO1,
CCN6, LOC401052, CIDECP1, EMC3-AS1, ENPP3, TNNI3K, E4F1, PBOV1, BHLHE40, HMGB4, PDIA2, ARHGDIG, RAB11FIP3, MIR885, IRF7, PEMT, CDHR5, EMC3, SLX4, CNTN4-AS2, CCR6, MTMR14, SLC35E4, ARID1B, CLVS2,
MED23, PGP, VNN2, RGS11, BRICD5, SRGAP3, PHRF1, GJB4, TSPAN32, COL12A1, LINC00620, RAET1L, MIR4790, ST8SIA4, MIR548P, SERINC1, RAET1K, LOC100293612, CTAGE9, OR2A4, MTCL3, IFT38, FAM120B, GJB5, NLRC3,
MAP7D1, DAZL, FAM234A, PLCH2, LOC100134368, VNN3P, TRAPPC3, MIR552, LSM10, LOC100507477, SRGAP3-AS2, NME4, HSF2, MIR3668, RBFOX1, NHLRC4, IBTK, TBPL1, TCF21, DUSP8, IFITM10, TSPEAR-AS2, LRRC3-DT, LMCD1, KRTAP5-1,
PKIB, SLC35E2B, HMGN3-AS1, MAP3K4, FAM131C, LINC00992, SRRM2, ZSCAN20, MIR5587, LINC00235, TMEM221, NTHL1, ARG1, SCT, PACRG, RFXANK, SMPDL3A, HGC6.3, EDEM1, DEAF1, EPS8L2, IGF2R, TCN2, RNF217-AS1, NCBP3,
LOC100505811, MIR4255, LOC643623, RNF217, FAM99A, MTRNR2L4, ZNF174, ZSCAN32, GALNT15, KRTAP5-5, ULBP2, ACO2, SUGP2, BORCS8, MIR210, LOC143666, MIR210HG, C6orf58, NHERF2, OPRM1, ARMC6, RAET1E-AS1, MIR588, TMEM80, PAM,
SMCR5, POLR3H, TUBE1, SREBF1, LRP11, NEGR1, FAM174A, HECA, FAM229B, PACRG-AS1, HEY2, KRTAP5-AS1, TOM1L2, TRPM2, COLGALT1, SLC25A42, MEIOB, C6orf118, RPS6KA2-IT1, LINC01312, MIR4466, SRGAP3-AS3, SFPQ, LMCD1-AS1, C11orf21,
SLC25A46, PGAP6, ARL8B, RASSF7, HCFC1R1, BICDL2, THOC6, MIR33B, LOC100128770, BORCS8-MEF2B, UNC13A, NR2C2AP, CORO7-PAM16, CORO7, PTDSS2, DYNLT1, ERICH3, EPB41L2, ZNF597, GLIS2, PAM16, OSCP1, TENT5A, RAET1G, MPC1,
MIR3660, DRC3, LAMA4, C16orf90, RRP1B, NXNL1, KIF25-AS1, KRTAP5-4, NCAN, PRR35, LITATS1, ZC3H12A, PHF5A, DRD4, CAPN15, MIR9-2HG, MIR9-2, AGPAT4-IT1, RNH1, FER, DKFZp451B082, THRAP3, STK40, LINC00254, KIAA0408,
EVA1B, MNMIP1, TPBG, LRRIQ3, MOXD1, ULBP1, TFB1M, ECHDC1, LOC100507131, ADCY9, GJB3, ATPAF2, STX7, TRMT11, NIBAN3, THEMIS, PGLS, LUC7L, MIR640, VASN, SLC27A1, PSMB2, SCGB1C1, LOC653486, RIC8A,
CIMAP1A, LOC100134822, LINC01001, BET1L, FLJ45831, PLEKHG1, C1orf216, GRM1, RAI1, TOB2, SUGP1, ZSCAN10, FLYWCH2, TIMP3, MAP7, PPIL4, MMP25, ENPP1, LOC100505948, RAB32, GATAD2A, CHL1-AS2, AFDN-DT, MIR548H5, LOC653160,
LINC01010, SLC22A3, LINC00326, KATNA1, LINC00312, HRAS, CDIP1, HMOX2, VWDE, RNF151, MRPL28, AGO1, GOLGA2P9, TBL3, NOXO1, GFER, ANO9, HDDC2, GJA4, TMEM161A, FLYWCH1, DLGAP3, AIRN, ZNF205-AS1, ZNF205,
ZNF213-AS1, CLSPN, TMEM35B, SIGIRR, NEGR1-IT1, DNAJA3, TVP23C, ZNF213, LATS1, CLDN20, TSSK6, NMRAL1, LOC100507419, PCMT1, LOC100506851, TMEM181, OSTCP1, TNFRSF12A, TMEM200A, SDIM1, CPNE9, KIF25, ASCL2, NAA60, SAMD3,
PSMB1, ERVK13-1, TANC1, ZNF598, NPW, SYNGR3, MIR3176, EPM2A, ZMYM1, RANGAP1, TAAR6, SNORA64, SNHG9, MSRB1, SNORA10, RPL3L, SNORA78, RPS2, NDUFB10, IYD, RAB3A, SYNE1-AS1, MGRN1, PDCD2, TBP,
GREP1, MEF2B, PAQR4, PKMYT1, KREMEN2, LOC100133050, TIAM2, LINC01013, ZC3H7B, FPGT, NOX3, VNN1, FABP7, GID4, TRAP1, TEF, RAET1E, ARB2A, RNF146, KRTAP5-6, MTFR2, PRRT3, BCLAF1, LOC731605, KRTAP5-2,
KRTAP5-3, HSF2BP, PRRT3-AS1, CRELD1, TAGAP, CLDN9, SLC22A2, PRSS33, ELOB, H19, MIR675, MRPL23-AS1, DNASE1, LMNTD2, LOC692247, GINM1, CHADL, MAS1, MAU2, AGPAT3, PPIP5K2, MRPL18, IL32, HBA1, HBQ1,
MIR548AJ1, TPD52L1, LSP1, PNLDC1, GIN1, ECT2L, TMEM242, REPS1, ZNF730, NCOA7, THBS2, MRPS15, CSF3R, TCP1, MIR4298, ACAT2, SNORA20, LOC100129518, AGPAT4, FNDC1, SYT8, TNNI2, ZBTB2, SSUH2, SAMD5,
LPAL2, TTC19, NDUFA13, HS3ST6, TCP10L2, MPV17L2, SNORA29, YJEFN3, CILP2, MGC34800, NUP43, CASP16P, LOC441179, LINC00602, LOC645434, LINC01558, PDXK, TVP23C-CDRT4, CLDN6, WTAP, ZMYM6, SIRT3, ANXA2P3, RSPH3, JAGN1,
SHPRH, ESR1, SLC5A5, FBXO30, LRRC56, GPR31, NUDT16L1, LINC00308, CIDEC, ABRACL, IL17RC, PRSS22, TAAR9, PDE4C, IL17RE, C16orf96, STXBP5-AS1, SLC2A12, CCDC28A, IFI30, TXLNB, UBALD1, PIK3R2, LOC100507557, TM6SF2,
RPL18A, SNORA68, LOC100507462, CFAP410, SOD2, BRPF1, OGG1, SMIM22, ROGDI, SEPTIN12, CAMK1, CLDN14, UBE2MP1, POU5F2, ANKS3, RRP1
